# Cowpox virus CPXV197 protein (gene: CPXV197 CDS)

Organism: Homo sapiens
Source: Enrichr library Virus-Host PPI P-HIPSTer 2020
Set type: human proteins that interact, or are predicted to interact, with a virus or viral protein
Resource: http://phipster.org/

Genes (18):
- CSNK2A1 (casein kinase 2 alpha 1)
- ELAVL1 (ELAV like RNA binding protein 1)
- EP300 (EP300 lysine acetyltransferase)
- GAPDH (glyceraldehyde-3-phosphate dehydrogenase)
- GRB2 (growth factor receptor bound protein 2)
- GSK3B (glycogen synthase kinase 3 beta)
- NDUFA9 (NADH:ubiquinone oxidoreductase subunit A9)
- SFN (stratifin)
- SRC (SRC proto-oncogene, non-receptor tyrosine kinase)
- STAT1 (signal transducer and activator of transcription 1)
- STAT3 (signal transducer and activator of transcription 3)
- SUMO2 (small ubiquitin like modifier 2)
- YWHAB (tyrosine 3-monooxygenase/tryptophan 5-monooxygenase activation protein beta)
- YWHAE (tyrosine 3-monooxygenase/tryptophan 5-monooxygenase activation protein epsilon)
- YWHAG (tyrosine 3-monooxygenase/tryptophan 5-monooxygenase activation protein gamma)
- YWHAH (tyrosine 3-monooxygenase/tryptophan 5-monooxygenase activation protein eta)
- YWHAQ (tyrosine 3-monooxygenase/tryptophan 5-monooxygenase activation protein theta)
- YWHAZ (tyrosine 3-monooxygenase/tryptophan 5-monooxygenase activation protein zeta)
